Organism: Homo sapiens
Source: Orphanet rare diseases and associated genes

Associated genes (1):
- KIT (KIT proto-oncogene, receptor tyrosine kinase): disease-causing germline mutation(s), PMID:15173254

Disease: Bullous diffuse cutaneous mastocytosis
Bullous diffuse cutaneous mastocytosis (BDCM) is a form of diffuse cutaneous mastocytosis (DCM) characterized by generalized erythroderma and severe blistering associated with the accumulation of mast cells in the skin.
Identifier: ORPHA:280785
Parent terms: is a Diffuse cutaneous mastocytosis
